Organism: Rattus norvegicus
Source: Gene Ontology annotations
Aspect: molecular function
Evidence codes: IBA biological aspect of ancestor; IDA direct assay; IEA electronic annotation; ISO sequence orthology; ISS sequence or structural similarity

Genes annotated directly (2):
- Aldh2: enables, IEA
- Aldh5a1: enables, IDA PMID:12527414; IDA PMID:12871571; IDA PMID:7262085; IDA PMID:7814412; 4 more

GO term: succinate-semialdehyde dehydrogenase (NAD+) activity
Catalysis of the reaction: succinate semialdehyde + NAD+ + H2O = succinate + NADH + H+.
Identifier: GO:0004777
Parent terms: is a aldehyde dehydrogenase (NAD+) activity; is a succinate-semialdehyde dehydrogenase [NAD(P)+] activity
